Organism: Homo sapiens
Source: GenCC gene-disease validity submissions

Genes (2):
- ADH5 (alcohol dehydrogenase 5 (class III), chi polypeptide): limited (unknown, Labcorp Genetics (formerly Invitae)) PMID:33355142; strong (autosomal recessive, PanelApp Australia) PMID:33147438
- NMNAT1 (nicotinamide nucleotide adenylyltransferase 1): supportive (autosomal recessive, Orphanet) PMID:33668384

Disease: AMED syndrome, digenic
Identifier: MONDO:0030894
